Organism: Rattus norvegicus
Source: Gene Ontology annotations
Aspect: biological process
Evidence codes: ISO sequence orthology

Genes annotated directly (1):
- Recql5 (RecQ like helicase 5): involved in, ISO

GO term: mitotic DNA-templated DNA replication
A DNA replication process that uses parental DNA as a template for the DNA-dependent DNA polymerases that synthesize the new strands during the mitotic cell cycle.
Identifier: GO:1990506
Synonyms: mitotic DNA-dependent DNA replication
Parent terms: is a mitotic DNA replication
